Organism: Schizosaccharomyces pombe
Source: PomBase single-locus phenotype annotations

Genes whose perturbation gives this phenotype (18):
- ace2 (DNA-binding transcription factor Ace2): ace2delta (deletion, Western blot assay) PMID:15194814
- atf1 (Atf-CREB family transcription factor Atf1): atf1delta (deletion, Western blot assay) PMID:11751918
- atp1 (F1F0 ATP synthase subunit alpha): atp1-A2313 (partial_amino_acid_deletion, Knockdown, Western blot assay) PMID:15282184
- atp2 (F1F0 ATP synthase subunit beta): atp2-B591 (partial_amino_acid_deletion, Knockdown, Western blot assay) PMID:15282184
- cdc10 (DNA-binding transcription factor, MBF transcription factor complex subunit Cdc10): cdc10-V50 (amino_acid_mutation, Not assayed or wild type, Western blot assay) PMID:8657126
- cdc18 (MCM loader): cdc18-K46 (unknown, Not assayed or wild type, Western blot assay) PMID:8887552
- chp1 (heterochromatin (HP1) family chromodomain protein Chp1): chp1delta (deletion, Other) PMID:15743828
- cnp1 (centromere-specific histone H3 CENP-A): cnp1-1 (amino_acid_mutation, Not assayed or wild type, microscopy) PMID:12535531
- cox18 (protein Cox18): cox18delta (deletion, Western blot assay) PMID:16911509
- cpc2 (40S ribosomal protein RACK1): cpc2delta (deletion, Western blot assay) PMID:19682301
- htb1 (histone H2B Htb1): htb1-K119R (amino_acid_mutation, Not assayed or wild type, Western blot assay) PMID:40402811
- nuc2 (anaphase-promoting complex TPR lobe subcomplex subunit Apc3): nuc2-663 (amino_acid_mutation, Not assayed or wild type, Western blot assay) PMID:11058086
- pap1 (DNA-binding transcription factor, oxidative stress-responsive Pap1/Caf3): pap1delta (deletion, Western blot assay) PMID:1448080
- plo1 (Polo kinase Plo1): plo1-ts19 (partial_amino_acid_deletion, Not assayed or wild type, cell growth assay) PMID:12815070
- rbd2 (rhomboid protease Rbd2): rbd2delta (deletion, Western blot assay) PMID:27655872
- slp1 (ubiquitin ligase Slp1): slp1-362 (partial_amino_acid_deletion, Not assayed or wild type, Western blot assay) PMID:11058086
- sty1 (mitogen-activated protein kinase Sty1): sty1delta (deletion, Western blot assay) PMID:18272791
- swi6 (heterochromatin (HP1) family chromodomain protein Swi6): swi6-115 (amino_acid_mutation, Not assayed or wild type, Western blot assay) PMID:11283354

Further genes annotated to more specific terms (4):
mas5, ubp15, ubp16, wee1

Phenotype: protein absent from cell during vegetative growth
A cell phenotype observed in the vegetative growth phase of the life cycle in which the amount of protein measured in a cell is too low to detect. Total protein or a specific protein may be affected.
Identifier: FYPO:0001984
Synonyms: undetectable cellular protein level during vegetative growth
Parent terms: is a substance absent from cell during vegetative growth; is a decreased protein level during vegetative growth; is a protein absent from cell
Child terms with annotated genes: ubiquitinated protein absent from cell during vegetative growth (2); protein absent from cell during mitotic G1 phase (2); protein absent from cell during heat shock (1)
